Organism: Mus musculus
Source: miEAA, GO Annotations indirect mature

microRNAs (168):
mmu-miR-1927, mmu-miR-5104, mmu-miR-467f, mmu-miR-211-5p, mmu-miR-669e-5p, mmu-miR-466f-3p, mmu-miR-466h-3p, mmu-miR-450b-3p, mmu-miR-712-5p, mmu-miR-466e-3p, mmu-miR-544-3p, mmu-miR-680, mmu-miR-764-5p, mmu-miR-129-5p, mmu-miR-1187, mmu-miR-5098, mmu-miR-3064-5p, mmu-miR-1933-3p, mmu-miR-140-5p, mmu-miR-149-5p, mmu-miR-466i-3p, mmu-miR-615-5p, mmu-miR-503-5p, mmu-miR-3071-5p, mmu-miR-758-3p,
mmu-miR-677-5p, mmu-miR-133a-3p, mmu-miR-146a-3p, mmu-miR-29a-3p, mmu-miR-201-5p, mmu-miR-664-3p, mmu-miR-3093-5p, mmu-miR-19b-3p, mmu-miR-3067-5p, mmu-miR-466e-5p, mmu-miR-129-1-3p, mmu-miR-30e-5p, mmu-miR-541-5p, mmu-miR-204-5p, mmu-miR-301b-3p, mmu-miR-669p-5p, mmu-miR-1192, mmu-miR-329-3p, mmu-miR-744-5p, mmu-miR-223-3p, mmu-miR-136-5p, mmu-miR-467g, mmu-miR-466a-5p, mmu-miR-380-5p, mmu-miR-297b-5p,
mmu-miR-568, mmu-miR-23b-3p, mmu-miR-466d-3p, mmu-miR-1195, mmu-miR-7a-5p, mmu-miR-203-5p, mmu-miR-380-3p, mmu-miR-3473c, mmu-miR-146b-5p, mmu-miR-1904, mmu-let-7b-5p, mmu-miR-431-5p, mmu-miR-582-3p, mmu-miR-2136, mmu-miR-9-5p, mmu-miR-547-3p, mmu-miR-344e-3p, mmu-miR-466a-3p, mmu-miR-342-3p, mmu-miR-466o-3p, mmu-miR-27a-3p, mmu-miR-1897-5p, mmu-miR-741-3p, mmu-miR-181a-5p, mmu-miR-1896,
mmu-miR-669c-5p, mmu-miR-669m-3p, mmu-miR-3062-5p, mmu-miR-466n-5p, mmu-miR-467a-5p, mmu-miR-3065-5p, mmu-miR-466d-5p, mmu-miR-669b-5p, mmu-miR-5101, mmu-miR-466l-5p, mmu-miR-669l-5p, mmu-miR-762, mmu-miR-3098-3p, mmu-miR-466j, mmu-miR-145a-5p, mmu-miR-543-3p, mmu-miR-362-5p, mmu-miR-297c-5p, mmu-miR-876-3p, mmu-miR-31-5p, mmu-miR-129-2-3p, mmu-miR-706, mmu-miR-34a-5p, mmu-miR-3089-5p, mmu-miR-692,
mmu-miR-3097-5p, mmu-miR-344d-3p, mmu-miR-669n, mmu-miR-218-5p, mmu-miR-26a-5p, mmu-miR-143-3p, mmu-miR-188-5p, mmu-miR-34c-5p, mmu-miR-3473d, mmu-miR-124-3p, mmu-miR-742-3p, mmu-miR-17-5p, mmu-miR-674-5p, mmu-miR-511-3p, mmu-miR-669m-5p, mmu-miR-324-3p, mmu-miR-342-5p, mmu-miR-495-3p, mmu-miR-155-5p, mmu-miR-466p-5p, mmu-miR-7b-5p, mmu-miR-15a-5p, mmu-miR-1198-5p, mmu-miR-466h-5p, mmu-miR-330-5p,
mmu-miR-363-5p, mmu-miR-410-3p, mmu-miR-1960, mmu-miR-590-3p, mmu-miR-297b-3p, mmu-miR-124-5p, mmu-miR-3961, mmu-miR-759, mmu-miR-34a-3p, mmu-miR-139-5p, mmu-miR-152-3p, mmu-miR-148b-3p, mmu-miR-703, mmu-miR-690, mmu-miR-1942, mmu-miR-466i-5p, mmu-miR-3066-5p, mmu-miR-466m-5p, mmu-miR-669c-3p, mmu-miR-23a-3p, mmu-miR-185-5p, mmu-miR-1912-3p, mmu-miR-1a-3p, mmu-miR-466q, mmu-miR-377-3p,
mmu-miR-3074-2-3p, mmu-miR-362-3p, mmu-miR-466m-3p, mmu-miR-146a-5p, mmu-miR-200a-3p, mmu-miR-669f-5p, mmu-miR-3085-3p, mmu-miR-297a-5p, mmu-miR-3078-5p, mmu-miR-24-3p, mmu-miR-434-3p, mmu-miR-466k, mmu-miR-361-5p, mmu-miR-340-5p, mmu-miR-669f-3p, mmu-miR-148a-3p, mmu-miR-669a-5p, mmu-miR-466n-3p

microRNA set: cell periphery (GO:0071944)
